GO term: dentinogenesis
Species: Canis lupus familiaris
Database: Gene Ontology annotations
Description: The process whose specific outcome is the formation of dentin, the mineralized tissue that constitutes the major bulk of teeth. Dentin may be one of three types: primary dentin, secondary dentin, and tertiary dentin.
Identifier: GO:0097187
Synonyms: dentin development; dentine development
Parent terms: is a odontogenesis of dentin-containing tooth; is a anatomical structure formation involved in morphogenesis
Aspect: biological process
Evidence codes: IBA biological aspect of ancestor; IEA electronic annotation

Genes annotated directly (2):
- DSPP (dentin sialophosphoprotein): involved in, IBA; IEA
- SERPINE1 (serpin family E member 1): involved in, IEA
